GTP biosynthetic process
Bos taurus, Gene Ontology annotations

The chemical reactions and pathways resulting in the formation of GTP, guanosine triphosphate.

Identifier: GO:0006183
Synonyms: GTP anabolism; GTP biosynthesis; GTP formation; GTP synthesis
Parent terms: is a nucleoside triphosphate biosynthetic process; is a purine ribonucleotide biosynthetic process; is a purine ribonucleoside triphosphate biosynthetic process; is a GTP metabolic process
Aspect: biological process
Evidence codes: IBA biological aspect of ancestor; IEA electronic annotation; ISS sequence or structural similarity

Genes annotated directly (3):
- IMPDH1 (inosine monophosphate dehydrogenase 1): involved in, IBA
- IMPDH2 (inosine monophosphate dehydrogenase 2): involved in, IEA; ISS; IBA
- NME2 (NME/NM23 nucleoside diphosphate kinase 2): involved in, IEA; ISS

Genes annotated directly: involved in, IEA (7):
- NME5 (NME/NM23 family member 5)
- NME3 (NME/NM23 nucleoside diphosphate kinase 3)
- NME4 (NME/NM23 nucleoside diphosphate kinase 4)
- NME7 (NME/NM23 family member 7)
- NME1 (non-metastatic cells 1, protein (NM23A) expressed in)
- NME9 (NME/NM23 family member 9)
- NME6 (NME/NM23 nucleoside diphosphate kinase 6)
